BIOCARTA_IL1R_PATHWAY
Homo sapiens, MSigDB 2026.2.Hs, BioCarta pathways

Signal transduction through IL1R. Interleukin-1 (IL-1) is a pro-inflammatory cytokine that signals primarily through the type 1 IL-1 receptor (IL-1R1). The activities of IL-1 include induction of fever, expression of vascular adhesion molecules, and roles in arthritis and septic shock. The inflammatory activities of IL-1 are partially derived by transcriptionally inducing expression of cytokines such as TNF-alpha and interferons, as well as inducing the expression of other inflammation-related genes. There are two forms of IL-1 encoded by distinct genes, IL-1 alpha and IL-1 beta. IL-1 beta is produced as a 269 amino acid precursor that is cleaved by IL-1beta converting enzyme (ICE) to the active IL-1 beta form that is secreted. IL-1 signaling is opposed by the naturally occurring peptide IL-1 receptor antagonist which is a therapeutic agent for the treatment of arthritis. The type 1 IL-1 receptor protein binds IL-1 beta but requires the IL-1 receptor accessory protein (IL-1RAcP) to transduce a signal. IL-1 binding causes activation of two kinases, IRAK-1 and IRAK-2, associated with the IL-1 receptor complex. IRAK-1 (IL-1 Receptor Associated Kinase) activates and recruits TRAF6 to the IL-1 receptor complex. TRAF6 activates two pathways, one leading to NF-kB activation and another leading to c-jun activation. The TRAF associated protein ECSIT leads to c-Jun activation through the Map kinase/JNK signaling system. TRAF6 also signals through the TAB1/TAK1 kinases to trigger the degradation of I-kB, and activation of NF-kB. The IL-1 signaling cascade represents a highly conserved response to pathogens through evolution, with homologs in insects and even in plants. The signal transduction cascade utilized by IL-1 receptor is similar to that of TNF, resulting in NF-kB activation, and is most similar to that of the Toll-like receptors that also participate in inflammatory signaling responses to pathogen components like endotoxin.

Members (31):
- IRAK1 (interleukin 1 receptor associated kinase 1)
- JUN (Jun proto-oncogene, AP-1 transcription factor subunit)
- TGFB1 (transforming growth factor beta 1)
- MAP3K7 (mitogen-activated protein kinase kinase kinase 7)
- IKBKB (inhibitor of nuclear factor kappa B kinase subunit beta)
- MAPK14 (mitogen-activated protein kinase 14)
- IRAK3 (interleukin 1 receptor associated kinase 3)
- MAP3K1 (mitogen-activated protein kinase kinase kinase 1)
- MYD88 (MYD88 innate immune signal transduction adaptor)
- IL1RN (interleukin 1 receptor antagonist)
- RELA (RELA proto-oncogene, NF-kB subunit)
- MAP2K6 (mitogen-activated protein kinase kinase 6)
- TGFB2 (transforming growth factor beta 2)
- NFKB1 (nuclear factor kappa B subunit 1)
- TAB1 (TGF-beta activated kinase 1 (MAP3K7) binding protein 1)
- IFNA1 (interferon alpha 1)
- MAPK8 (mitogen-activated protein kinase 8)
- IL1R1 (interleukin 1 receptor type 1)
- IL1B (interleukin 1 beta)
- TNF (tumor necrosis factor)
- IL1RAP (interleukin 1 receptor accessory protein)
- IFNB1 (interferon beta 1)
- TRAF6 (TNF receptor associated factor 6)
- IL6 (interleukin 6)
- CHUK (component of inhibitor of nuclear factor kappa B kinase complex)
- TGFB3 (transforming growth factor beta 3)
- MAP2K3 (mitogen-activated protein kinase kinase 3)
- MAP3K14 (mitogen-activated protein kinase kinase kinase 14)
- NFKBIA (NFKB inhibitor alpha)
- IL1A (interleukin 1 alpha)
- IRAK2 (interleukin 1 receptor associated kinase 2)
